Set: Human parechovirus 4 VP3
Species: Homo sapiens
Database: Enrichr library Virus-Host PPI P-HIPSTer 2020
Set type: human proteins that interact, or are predicted to interact, with a virus or viral protein
Resource: http://phipster.org/

Genes (9):
- STAT1 (signal transducer and activator of transcription 1)
- ELAVL1 (ELAV like RNA binding protein 1)
- GRB2 (growth factor receptor bound protein 2)
- SRC (SRC proto-oncogene, non-receptor tyrosine kinase)
- CTNNB1 (catenin beta 1)
- FN1 (fibronectin 1)
- STAT3 (signal transducer and activator of transcription 3)
- VCAM1 (vascular cell adhesion molecule 1)
- NPM1 (nucleophosmin 1)
